Organism: Rattus norvegicus
Source: Alliance of Genome Resources disease annotations
Evidence codes: IEA electronic annotation

Associated genes (1):
- Nr2f2 (nuclear receptor subfamily 2, group F, member 2): implicated via orthology, IEA based on NR2F2 (Hsa)

Disease: 46,XX sex reversal 5
A 46,XX sex reversal that is characterized by genital virilization in 46,XX individuals, associated with congenital heart disease and variable somatic anomalies including blepharophimosis-ptosis-epicanthus inversus syndrome and congenital diaphragmatic hernia and that has material basis in heterozygous mutation in the NR2F2 gene on chromosome 15q26.
Identifier: DOID:0080943
Synonyms: SRXX5
Parent terms: is a autosomal dominant disease; is a 46,XX sex reversal
